microRNA set: pheromone activity (GO:0005186)
Species: Mus musculus
Database: miEAA, GO Annotations indirect mature

microRNAs (4):
- mmu-miR-129-5p
- mmu-miR-136-5p
- mmu-miR-1930-5p
- mmu-miR-5101
